# WAY-269297

Organism: Homo sapiens
Source: Probes & Drugs

Targets (6):
- ALDH1A1 (aldehyde dehydrogenase 1 family member A1): biochemical pActivity 4.5
- GAA (alpha glucosidase): biochemical pActivity 4.43
- GLA (galactosidase alpha): biochemical pActivity 4.45
- KDM4E (lysine demethylase 4E): biochemical pActivity 4.5
- PKM (pyruvate kinase M1/2): biochemical pActivity 5.35
- RORC (RAR related orphan receptor C): biochemical pActivity 5.18
